Organism: Homo sapiens
Source: Harmonizome dataset GO Biological Process Annotations 2023
Set type: biological process
Association: gene-biological process associations from curated gene annotations
Measurement: association by literature curation

Genes (26):
ADAMTS9 BMP10 DSG2 FGFR2 FKBP1A HAND1 HOPX ID2 IRX3 ISL1 MYBPC3 MYH6 MYH7 MYL2 MYL3 NKX2-5 PKP2 PROX1 SMAD7 TBX5 TGFB1 TGFBR3 TNNC1 TNNI3 TNNT2
TPM1

Set: ventricular cardiac muscle tissue development
The process whose specific outcome is the progression of ventricular cardiac muscle over time, from its formation to the mature structure. (Gene Ontology, GO_0003229)
Link: http://amigo.geneontology.org/amigo/term/GO_0003229
